# STK10 (serine/threonine kinase 10)

Organism: Homo sapiens
Source: KEA3, BioGRID 2021 library
Content: binding partners from BioGRID

Interacting proteins (16):
- CD81 (CD81 molecule)
- ENO1 (enolase 1)
- HNRNPL (heterogeneous nuclear ribonucleoprotein L)
- KIFC1 (kinesin family member C1)
- KRAS (KRas proto-oncogene, GTPase)
- LAMP1 (lysosome associated membrane protein 1)
- MOV10 (Mov10 RNA helicase)
- NONO (non-POU domain containing octamer binding)
- NXF1 (nuclear RNA export factor 1)
- PLEKHA4 (pleckstrin homology domain containing A4)
- SHMT2 (serine hydroxymethyltransferase 2)
- TANK (TRAF family member associated NFKB activator)
- TNIP2 (TNFAIP3 interacting protein 2)
- TRIM25 (tripartite motif containing 25)
- VIRMA (vir like m6A methyltransferase associated)
- XPO1 (exportin 1)
